Phenotype: chemical compound accumulation: increased (intracellular alpha-ketoglutarate)
Species: Nakaseomyces glabratus CBS 138
Database: Candida Genome Database phenotype annotations
Parent terms: is a chemical compound accumulation: increased

Genes whose perturbation gives this phenotype (1):
- KGD1 (alpha-ketoglutarate dehydrogenase KGD1): null, haploid, classical genetics, kgd1:: kan, 41.1% higher than controls PMID:20222442
